PD233809
Homo sapiens, Probes & Drugs

Targets (10):
- ALDH1A1 (aldehyde dehydrogenase 1 family member A1): biochemical pActivity 5.35
- IMPA1 (inositol monophosphatase 1): biochemical pActivity 5.0
- KMT2A (lysine methyltransferase 2A): biochemical pActivity 4.9
- LMNA (lamin A/C): biochemical pActivity 6.65
- MEN1 (menin 1): biochemical pActivity 4.9
- MEX-5: biochemical pActivity 5.55
- NPSR1 (neuropeptide S receptor 1): biochemical pActivity 5.3
- POS-1: biochemical pActivity 5.67
- PTPN11 (protein tyrosine phosphatase non-receptor type 11): biochemical pActivity 6.0
- RORC (RAR related orphan receptor C): biochemical pActivity 6.95
